Phenotype: decreased histone H3-K14 acetylation at promoter during vegetative growth
Species: Schizosaccharomyces pombe
Database: PomBase single-locus phenotype annotations
Description: A cellular process phenotype observed in the vegetative growth phase of the life cycle in which the acetylation of lysine at position 14 of histone H3 at one or more promoter regions occurs to a lower extent than normal.
Identifier: FYPO:0008323
Parent terms: is a abnormal histone H3-K14 acetylation during vegetative growth

Genes whose perturbation gives this phenotype (1):
- gcn5 (SAGA complex histone acetyltransferase catalytic subunit Gcn5): gcn5delta (deletion, Chromatin immunoprecipitation experiment) PMID:19056896
